GO term: co-receptor binding
Species: Macaca mulatta
Database: Gene Ontology annotations
Description: Binding to a coreceptor. A coreceptor acts in cooperation with a primary receptor to transmit a signal within the cell.
Identifier: GO:0039706
Parent terms: is a protein binding
Aspect: molecular function
Evidence codes: IBA biological aspect of ancestor; IEA electronic annotation

Genes annotated directly (5):
- DKK1 (dickkopf WNT signaling pathway inhibitor 1): enables, IBA; IEA
- DKK2 (dickkopf WNT signaling pathway inhibitor 2): enables, IBA; IEA
- DKK3 (dickkopf WNT signaling pathway inhibitor 3): enables, IBA
- DKK4 (dickkopf WNT signaling pathway inhibitor 4): enables, IBA
- DKKL1 (dickkopf like acrosomal protein 1): enables, IBA

Genes annotated directly: enables, IEA (7):
WNT9B, BMP4, TFR2, NEO1, HFE, WNT3A, BMP2
